Organism: Homo sapiens
Source: Harmonizome dataset TISSUES Curated Tissue Protein Expression Evidence Scores
Set type: tissue
Association: protein-tissue associations by integrating evidence from manual literature curation
Measurement: association by literature curation

Genes (214):
AASDHPPT, ABO, ACAD9, ACADVL, ACKR1, ACTR3B, ADAM19, ANPEP, AP1S2, AP3M1, APAF1, APC, ARRB1, B2M, BCL2L11, BTLA, C1RL, CAMK2N2, CBX2, CCKBR, CCL18, CCL22, CCNA1, CD200R1L, CD44,
CD82, CD8B, CEP85L, CES1, CFLAR, CLEC4D, CLEC7A, CMC2, CRLF2, CSF2, CXCL13, CXCR4, CYB561, CYBB, CYP11B1, CYP11B2, CYP21A2, DDB1, DEDD, DERL2, DLST, DPP4, DSTYK, DUSP22, EEF2,
EIF3M, ELOC, ENY2, ERLIN1, ESF1, FAM162A, FAS, FASTK, FBXO8, FCGR3B, FCRL1, FUNDC2, GAB3, GATA1, GEM, GINS2, GOLT1B, GPNMB, GPR18, GSTK1, HLA-B, HLA-C, HLA-DPB1, HLA-DQB1, HLA-DQB3,
HLA-DRB1, HLA-DRB3, HLA-DRB5, HLA-E, HMCES, HMGN2, HSP90AA1, ICMT, ICOSLG, IDO1, IL13, IL16, IL18, IL31, IL4R, IL5RA, IRAK3, ITPR1, JAML, KGD4, KIF26B, KIR3DL1, KIR3DL2, KTN1, LAMTOR3,
LARP7, LCK, LECT2, LILRB2, LMAN1, LRP8, LRRC25, LTF, MAPK14, MBTPS1, MED30, METTL5, MKKS, MR1, MREG, MRPS15, MS4A4A, MS4A6A, MS4A7, MSANTD4, MTIF3, MYD88, MYNN, NCR3, NEK9,
NFATC1, NFKBIZ, NR1D2, NR4A3, NRBF2, NRTN, NSD3, NSL1, NTRK1, NUP98, NUSAP1, NXT2, OLFML3, OSTC, PAM16, PDCL3, PDPK1, PHB2, PHF23, PLA2G7, PLAC8, PMP22, POU2AF1, PPM1M, PRPF19,
PRRC1, PSD4, PSG9, PTGS2, RAB3GAP2, RAP1GDS1, RASA3, RASGRP1, RB1CC1, RCAN3, RNF103, RSL24D1, RUNX1, RUNX1T1, S1PR4, SDHAF3, SDHC, SEMA7A, SEPTIN10, SF3B2, SIGLEC10, SIGLEC7, SIGLEC9, SIPA1, SLC2A2,
SLC7A5, SLIRP, SMARCD1, SMIM8, SNORD118, SPINK8, SPRR3, STAMBP, STAMBPL1, STK16, TADA2A, TAGLN, TAOK3, TBX6, TBXAS1, TIRAP, TMEM60, TMUB1, TNFRSF10D, TNFRSF11A, TNFRSF17, TNFSF11, TNFSF13B, TNIP1, TOP1,
TOR1AIP1, TSC1, TSPAN7, UBE2D2, UBTD2, VAMP2, VDR, VNN2, VPS29, VTCN1, XCL1, ZDHHC4, ZNF75A, ZNF75CP

Set: peripheral blood
Blood circulating throughout the body. (BRENDA Tissue and Enzyme Source Ontology, BTO_0000553)
